copper ion import
Canis lupus familiaris, Gene Ontology annotations

The directed movement of copper ions into a cell or organelle.

Identifier: GO:0015677
Synonyms: copper ion uptake
Parent terms: is a copper ion transport
Aspect: biological process
Evidence codes: IBA biological aspect of ancestor; IEA electronic annotation

Genes annotated directly (6):
- ATP7A (ATPase copper transporting alpha): involved in, IBA
- ATP7B (ATPase copper transporting beta): involved in, IEA
- LOC119876970 (STEAP4 metalloreductase): involved in, IBA; IEA
- SLC31A1 (solute carrier family 31 member 1): involved in, IBA; IEA
- STEAP2 (STEAP2 metalloreductase): involved in, IBA; IEA
- STEAP3 (STEAP3 metalloreductase): involved in, IEA
